HDAC1 (histone deacetylase 1) (part 8 of 8)
Homo sapiens, GTRD 20.06

Method: at least one ChIP-seq meta-cluster of the factor in the promoter, -1000 to +100 bp from the transcription start site

Bound genes, continued:
SP110, SP140, SP140L, SP2, SP3, SP4, SP5, SP6, SP7, SP8, SP9, SPA17, SPAAR, SPACA5, SPACA6, SPACA9, SPAG1, SPAG16, SPAG17, SPAG4, SPAG5, SPAG6, SPAG7, SPAG8, SPAG9,
SPARC, SPARCL1, SPART, SPART-AS1, SPAST, SPATA1, SPATA13, SPATA13-AS1, SPATA17, SPATA18, SPATA2, SPATA20, SPATA24, SPATA2L, SPATA32, SPATA33, SPATA4, SPATA41, SPATA46, SPATA6, SPATA6L, SPATA7, SPATC1L, SPATS2, SPATS2L,
SPC24, SPC25, SPCS1, SPCS2, SPCS3, SPCS3-AS1, SPDL1, SPDYC, SPECC1, SPECC1-DT, SPECC1L, SPECC1L-ADORA2A, SPEF1, SPEF2, SPEG, SPEN, SPEN-AS1, SPESP1, SPG11, SPG21, SPHK1, SPHK2, SPI1, SPIB, SPICE1,
SPICP4, SPIDR, SPIN1, SPIN2B, SPIN3, SPIN4, SPINDOC, SPINK2, SPINK4, SPINK7, SPINT1, SPINT1-AS1, SPINT2, SPINT3, SPIRE1, SPIRE2, SPMAP2L, SPMIP3, SPMIP4, SPMIP5, SPMIP8, SPN, SPNS1, SPNS2, SPO11,
SPOCD1, SPOCK2, SPOCK3, SPON1, SPON2, SPOP, SPOPL, SPOUT1, SPP1, SPPL2A, SPPL2B, SPPL2C, SPPL3, SPR, SPRED1, SPRED2, SPRED3, SPRING1, SPRR2D, SPRTN, SPRY1, SPRY2, SPRY3, SPRY4, SPRYD3,
SPRYD4, SPRYD7, SPRYD7P1, SPSB1, SPSB3, SPSB4, SPTA1, SPTAN1, SPTB, SPTBN1, SPTBN2, SPTBN4, SPTBN5, SPTLC1, SPTLC2, SPTLC3, SPTSSA, SPTSSB, SPTY2D1, SPX, SQLE, SQLE-DT, SQOR, SQSTM1, SRA1,
SRARP, SRBD1, SRC, SRCAP, SRCAP-AS1, SRCIN1, SRD5A1, SRD5A2, SRD5A3, SRD5A3-AS1, SREBF1, SREBF2, SREK1, SREK1IP1, SRF, SRFBP1, SRGAP1, SRGAP2, SRGAP2B, SRGAP2C, SRGAP3, SRGN, SRI, SRL, SRM,
SRP14, SRP14-DT, SRP14P3, SRP19, SRP54, SRP68, SRP68P1, SRP72, SRP72P2, SRP9, SRPK1, SRPK2, SRPK3, SRPRA, SRPRB, SRR, SRRD, SRRM1, SRRM2, SRRM2-AS1, SRRM3, SRRM5, SRRT, SRSF1, SRSF10,
SRSF11, SRSF12, SRSF2, SRSF3, SRSF4, SRSF5, SRSF6, SRSF7, SRSF8, SRSF9, SRXN1, SS18, SS18L1, SS18L2, SS18L2P2, SSB, SSBL5P, SSBP1, SSBP2, SSBP3, SSBP3P5, SSBP4, SSC4D, SSC5D, SSH1,
SSH2, SSH3, SSMEM1, SSNA1, SSPN, SSPN-AS1, SSPOP, SSR1, SSR1P2, SSR2, SSR3, SSR4, SSR4P1, SSRP1, SSTR2, SSTR3, SSTR4, SSTR5, SSTR5-AS1, SSU72, SSU72-AS1, SSUH2, SSX2IP, ST13, ST18,
ST20, ST20-MTHFS, ST3GAL1, ST3GAL2, ST3GAL3, ST3GAL4, ST3GAL5, ST3GAL6, ST6GAL1, ST6GAL2, ST6GALNAC1, ST6GALNAC2, ST6GALNAC3, ST6GALNAC4, ST6GALNAC6, ST7-AS1, ST7-OT4, ST7L, ST8SIA1, ST8SIA2, ST8SIA4, ST8SIA5, ST8SIA5-DT, ST8SIA6, ST8SIA6-AS1,
STAB1, STAC, STAC3, STAG1, STAG1-DT, STAG2, STAG3, STAG3L1, STAG3L3, STAG3L4, STAG3L5P, STAM, STAM-DT, STAM2, STAMBP, STAMBPL1, STAP1, STAP2, STAR, STARD10, STARD13, STARD3, STARD3NL, STARD4, STARD4-AS1,
STARD5, STARD6, STARD7, STARD8, STARD9, STAT1, STAT2, STAT3, STAT4, STAT4-AS1, STAT5A, STAT5B, STAT6, STAU1, STAU2, STC1, STC2, STEAP1, STEAP1B-AS1, STEAP2, STEAP2-AS1, STEAP3, STEAP4, STEEP1, STIL,
STIM1, STIM1-AS1, STIM2, STIM2-AS1, STIMATE, STIMATE-MUSTN1, STING1, STIP1, STK10, STK11, STK11IP, STK16, STK17A, STK17B, STK24, STK25, STK26, STK3, STK31, STK32A, STK32B, STK32C, STK33, STK35, STK36,
STK38, STK38L, STK4, STK4-DT, STK40, STKLD1, STMN1, STMN3, STMN4, STMND1, STMP1, STN1, STOM, STOML1, STOML2, STON1, STON1-GTF2A1L, STON2, STOX1, STOX2, STPG1, STPG2, STPG3-AS1, STRA6, STRADA,
STRADB, STRAP, STRBP, STRC, STRIP1, STRIP2, STRN, STRN3, STRN4, STT3A, STT3A-AS1, STT3B, STUB1, STUB1-DT, STUM, STX10, STX11, STX12, STX16, STX16-NPEPL1, STX17, STX18, STX18-AS1, STX18-IT1, STX1A,
STX1B, STX2, STX3, STX4, STX5, STX5-DT, STX6, STX7, STX8, STXBP1, STXBP2, STXBP3, STXBP4, STXBP5, STXBP5-AS1, STXBP5L, STYK1, STYX, STYXL1, STYXL2, SUB1, SUCLA2, SUCLA2-AS1, SUCLG1, SUCLG2,
SUCLG2-DT, SUCO, SUDS3, SUFU, SUGCT, SUGP1, SUGP2, SUGT1, SUGT1-DT, SUGT1P1, SUGT1P3, SUGT1P4-STRA6LP, SUGT1P4-STRA6LP-CCDC180, SULF1, SULF2, SULT1A1, SULT1A2, SULT2B1, SULT6B1, SUMF2, SUMO1, SUMO2, SUMO2P13, SUMO2P16, SUMO3,
SUN1, SUN2, SUN3, SUOX, SUPT16H, SUPT20H, SUPT3H, SUPT4H1, SUPT5H, SUPT6H, SUPT7L, SUPV3L1, SURF1, SURF2, SURF4, SURF6, SUSD1, SUSD2, SUSD3, SUSD4, SUSD5, SUSD6, SUV39H1, SUV39H2, SUZ12,
SV2A, SV2B, SV2C, SVBP, SVEP1, SVIL, SVIL-AS1, SVIP, SVOP, SVOPL, SWAP70, SWI5, SWSAP1, SWT1, SYAP1, SYBU, SYCE2, SYCE3, SYCN, SYCP2, SYCP2L, SYDE1, SYDE2, SYF2, SYK,
SYMPK, SYN1, SYN2, SYN3, SYNC, SYNCRIP, SYNCRIPP1, SYNDIG1, SYNE1, SYNE2, SYNE3-AS1, SYNE4, SYNGAP1, SYNGR1, SYNGR2, SYNGR3, SYNGR4, SYNJ1, SYNJ2, SYNJ2BP, SYNJ2BP-COX16, SYNM, SYNPO, SYNPO2, SYNPO2L,
SYNPO2L-AS1, SYNRG, SYP, SYPL1, SYPL1P2, SYPL2, SYS1, SYS1-DBNDD2, SYT1, SYT10, SYT11, SYT12, SYT14, SYT17, SYT2, SYT3, SYT4, SYT5, SYT6, SYT7, SYT8, SYT9, SYT9-AS1, SYTL1, SYTL2,
SYTL3, SYTL5, SYVN1, SZRD1, SZT2, SZT2-AS1, TAB1, TAB2, TAB3, TAC1, TAC3, TAC4, TACC1, TACC2, TACC3, TACO1, TACR1, TACR2, TACR3, TADA1, TADA2A, TADA2B, TADA3, TAF1, TAF10,
TAF11, TAF12, TAF13, TAF15, TAF1A, TAF1A-AS1, TAF1B, TAF1C, TAF1D, TAF2, TAF3, TAF4, TAF4B, TAF5, TAF5L, TAF6, TAF6L, TAF7, TAF8, TAF9, TAF9B, TAFA2, TAFA5, TAFAZZIN, TAGAP,
TAGAP-AS1, TAGLN, TAGLN2, TAGLN3, TAL1, TALDO1, TAMALIN, TAMM41, TANC1, TANGO2, TANGO6, TANK, TAOK1, TAOK2, TAOK3, TAP1, TAP2, TAPBP, TAPBPL, TAPT1, TAPT1-AS1, TARBP1, TARBP2, TARDBP, TARID,
TARS1, TARS2, TARS3, TAS1R1, TASL, TASOR, TASOR2, TASP1, TAT-AS1, TATDN1, TATDN2, TATDN3, TAX1BP1, TAX1BP1-AS1, TAX1BP3, TBATA, TBC1D1, TBC1D10A, TBC1D10B, TBC1D12, TBC1D13, TBC1D14, TBC1D15, TBC1D16, TBC1D17,
TBC1D19, TBC1D2, TBC1D20, TBC1D22A, TBC1D22B, TBC1D23, TBC1D24, TBC1D25, TBC1D2B, TBC1D30, TBC1D31, TBC1D32, TBC1D3P1-DHX40P1, TBC1D4, TBC1D5, TBC1D8, TBC1D8-AS1, TBC1D8B, TBC1D9, TBC1D9B, TBCA, TBCB, TBCC, TBCCD1, TBCD,
TBCEL, TBCK, TBILA, TBK1, TBKBP1, TBL1X, TBL1XR1, TBL2, TBL3, TBP, TBPL1, TBPL2, TBR1, TBX1, TBX10, TBX18, TBX2, TBX21, TBX3, TBX4, TBX6, TBXA2R, TBXAS1, TBXT, TC2N,
TCAF1, TCAIM, TCAM1P, TCEA1, TCEA2, TCEA3, TCEAL1, TCEAL3, TCEAL4, TCEAL7, TCEAL8, TCEAL9, TCEANC, TCEANC2, TCERG1, TCF12, TCF15, TCF19, TCF20, TCF24, TCF25, TCF3, TCF4, TCF4-AS1, TCF7,
TCF7L1, TCF7L1-IT1, TCF7L2, TCFL5, TCHP, TCIRG1, TCN1, TCN2, TCOF1, TCP1, TCP11, TCP11L1, TCP11L2, TCTA, TCTN1, TCTN2, TCTN3, TDG, TDH, TDH-AS1, TDP1, TDP2, TDRD10, TDRD3, TDRD5,
TDRD7, TDRG1, TDRKH, TDRKH-AS1, TDRP, TEAD1, TEAD2, TEAD3, TEAD4, TEC, TECPR1, TECPR2, TECR, TEDC1, TEDC2, TEDC2-AS1, TEF, TEFM, TEKT1, TEKT2, TEKT3, TELO2, Telomerase-vert, TEN1, TEN1-CDK3,
TENM2, TENM3, TENM4, TENT2, TENT4A, TENT4B, TENT5A, TENT5B, TENT5C, TENT5C-DT, TEP1, TEPSIN, TERB2, TERC, TERF1, TERF2, TERT, TES, TESC, TESK1, TESK2, TESMIN, TESPA1, TET1, TET2,
TET3, TEX10, TEX101, TEX14, TEX19, TEX2, TEX22, TEX26, TEX26-AS1, TEX261, TEX264, TEX30, TEX36, TEX38, TEX41, TEX48, TEX53, TEX9, TF, TFAM, TFAP2A, TFAP2B, TFAP2C, TFAP2E, TFAP2E-AS1,
TFAP4, TFB1M, TFB2M, TFCP2, TFDP1, TFDP2, TFE3, TFEB, TFF1, TFF3, TFG, TFIP11, TFIP11-DT, TFPI, TFPI2, TFPT, TFR2, TFRC, TG, TGDS, TGFA, TGFB1, TGFB1I1, TGFB2, TGFB3,
TGFBI, TGFBR1, TGFBR2, TGFBR3, TGFBRAP1, TGIF1, TGIF2, TGIF2-RAB5IF, TGILR, TGM1, TGM2, TGOLN2, TGS1, TH, THADA, THAP1, THAP10, THAP11, THAP12, THAP2, THAP3, THAP3P1, THAP4, THAP5, THAP6,
THAP7, THAP7-AS1, THAP8, THAP9, THAP9-AS1, THBD, THBS1, THBS3, THBS3-AS1, THBS4, THBS4-AS1, THEM4, THEM6, THEMIS2, THG1L, THNSL1, THNSL2, THOC1, THOC2, THOC3, THOC5, THOC6, THOC7, THOP1, THPO,
THRA, THRAP3, THRB, THSD1, THSD4, THSD7A, THSD7B, THTPA, THUMPD1, THUMPD2, THUMPD3, THUMPD3-AS1, THY1, THYN1, TIA1, TIAL1, TIALD, TIAM1, TIAM1-AS1, TIAM2, TICAM1, TICAM2, TICRR, TIFA, TIGAR,
TIGD1, TIGD2, TIGD3, TIGD4, TIGD5, TIGD6, TIGD7, TIGIT, TILRLS, TIMCC, TIMELESS, TIMM10, TIMM10B, TIMM13, TIMM17A, TIMM17B, TIMM21, TIMM22, TIMM23, TIMM23B, TIMM29, TIMM44, TIMM50, TIMM8A, TIMM8B,
TIMM9, TIMMDC1, TIMP1, TIMP2, TINAGL1, TINCR, TINF2, TIPARP, TIPE1, TIPE2, TIPE3, TIPIN, TIPRL, TIRAP, TIRAP-AS1, TJAP1, TJP1, TJP2, TJP3, TK1, TK2, TKFC, TKT, TKTL2, TLCD1,
TLCD2, TLCD3A, TLCD3B, TLCD4, TLCD4-RWDD3, TLCD5, TLDC2, TLE1, TLE1-DT, TLE2, TLE3, TLE4, TLE5, TLE6, TLK1, TLK2, TLL2, TLN1, TLN2, TLN2-AS2, TLNRD1, TLR1, TLR10, TLR12P, TLR4,
TLR5, TLR6, TLX1, TLX1NB, TM2D1, TM2D2, TM2D3, TM4SF1, TM4SF1-AS1, TM4SF19, TM4SF19-AS1, TM4SF4, TM6SF1, TM6SF2, TM7SF2, TM7SF3, TM9SF1, TM9SF2, TM9SF3, TM9SF4, TMA16, TMA7, TMA7B, TMBIM1, TMBIM4,
TMBIM6, TMC1, TMC2, TMC4, TMC5, TMC5-AS1, TMC6, TMC7, TMC8, TMCC1, TMCC1-DT, TMCC2, TMCC3, TMCO1, TMCO2, TMCO4, TMCO6, TMED1, TMED10, TMED2, TMED3, TMED4, TMED5, TMED7, TMED7-TICAM2,
TMED8, TMED9, TMEFF1, TMEFF2, TMEM100, TMEM101, TMEM102, TMEM105, TMEM106A, TMEM106B, TMEM106C, TMEM107, TMEM108, TMEM109, TMEM109-DT, TMEM11, TMEM11-DT, TMEM114, TMEM115, TMEM116, TMEM117, TMEM119, TMEM120A, TMEM120B, TMEM121,
TMEM121B, TMEM123, TMEM123-DT, TMEM126A, TMEM126B, TMEM127, TMEM128, TMEM129, TMEM130, TMEM131, TMEM131L, TMEM132A, TMEM132B, TMEM132C, TMEM132D-AS1, TMEM132E, TMEM132E-DT, TMEM134, TMEM135, TMEM138, TMEM139, TMEM140, TMEM141, TMEM143, TMEM144,
TMEM145, TMEM147, TMEM147-AS1, TMEM14A, TMEM14B, TMEM14B-DT, TMEM14C, TMEM150A, TMEM150C, TMEM154, TMEM158, TMEM160, TMEM161A, TMEM161B, TMEM161B-DT, TMEM163, TMEM164, TMEM165, TMEM167A, TMEM167B, TMEM167B-DT, TMEM168, TMEM169, TMEM17, TMEM170A,
TMEM170B, TMEM171, TMEM175, TMEM177, TMEM178A, TMEM178B, TMEM179, TMEM179B, TMEM18, TMEM18-DT, TMEM181, TMEM182, TMEM183A, TMEM183AP5, TMEM184A, TMEM184B, TMEM184C, TMEM185A, TMEM185B, TMEM186, TMEM187, TMEM190, TMEM191A, TMEM191B, TMEM191C,
TMEM192, TMEM198, TMEM198B, TMEM200A, TMEM200B, TMEM201, TMEM203, TMEM204, TMEM205, TMEM208, TMEM209, TMEM210, TMEM214, TMEM216, TMEM217, TMEM218, TMEM219, TMEM221, TMEM222, TMEM223, TMEM225B, TMEM229A, TMEM229B, TMEM230, TMEM231,
TMEM232, TMEM233, TMEM234, TMEM237, TMEM238, TMEM242, TMEM243, TMEM245, TMEM248, TMEM25, TMEM250, TMEM253, TMEM254, TMEM255B, TMEM256, TMEM256P2, TMEM258, TMEM259, TMEM26, TMEM26-AS1, TMEM260, TMEM263, TMEM263-DT, TMEM266, TMEM267,
TMEM268, TMEM269, TMEM271, TMEM272, TMEM273, TMEM274P, TMEM30A-DT, TMEM33, TMEM35B, TMEM37, TMEM38A, TMEM38B, TMEM39A, TMEM39B, TMEM40, TMEM41A, TMEM41B, TMEM42, TMEM43, TMEM44, TMEM45A, TMEM50A, TMEM50B, TMEM51, TMEM51-AS1,
TMEM51-AS2, TMEM52, TMEM53, TMEM54, TMEM59, TMEM59L, TMEM60, TMEM61, TMEM62, TMEM63A, TMEM63B, TMEM63C, TMEM64, TMEM65, TMEM67, TMEM68, TMEM69, TMEM70, TMEM71, TMEM72-AS1, TMEM74, TMEM74B, TMEM79, TMEM80, TMEM82,
TMEM86A, TMEM87A, TMEM87B, TMEM88, TMEM8B, TMEM9, TMEM91, TMEM94, TMEM97, TMEM97P1, TMEM98, TMEM9B, TMF1, TMLHE, TMOD1, TMOD2, TMOD4, TMPO, TMPO-AS1, TMPOP2, TMPPE, TMPRSS11F, TMPRSS13, TMPRSS3, TMPRSS4,
TMPRSS7, TMPRSS9, TMSB10, TMSB15A, TMSB15B, TMSB4X, TMSB4XP4, TMT1A, TMT1B, TMTC1, TMTC2, TMTC3, TMTC4, TMUB1, TMUB2, TMX1, TMX2, TMX2-CTNND1, TMX3, TMX4, TNC, TNFAIP1, TNFAIP2, TNFAIP3, TNFAIP8,
TNFRSF10A, TNFRSF10A-DT, TNFRSF10B, TNFRSF10B-AS1, TNFRSF10C, TNFRSF11A, TNFRSF11B, TNFRSF12A, TNFRSF13C, TNFRSF14, TNFRSF17, TNFRSF18, TNFRSF19, TNFRSF1A, TNFRSF1B, TNFRSF21, TNFRSF25, TNFRSF6B, TNFRSF8, TNFRSF9, TNFSF10, TNFSF12, TNFSF12-TNFSF13, TNFSF13, TNFSF13B,
TNFSF14, TNFSF15, TNFSF4, TNFSF9, TNIK, TNIP1, TNIP2, TNK1, TNK2, TNKS, TNKS2, TNKS2-DT, TNNC2, TNNI2, TNNI3, TNNT1, TNNT2, TNNT3, TNPO1, TNPO2, TNPO3, TNRC18, TNRC6A, TNRC6B, TNRC6C,
TNRC6C-AS1, TNS1, TNS2, TNS2-AS1, TNS3, TNXB, TOB1, TOB1-AS1, TOB2, TOE1, TOGARAM1, TOGARAM2, TOLLIP, TOLLIP-DT, TOM1, TOM1L1, TOM1L2, TOMM20, TOMM22, TOMM40, TOMM40L, TOMM5, TOMM6, TOMM7, TOMM70,
TONSL, TOP1, TOP1MT, TOP2A, TOP2B, TOP3A, TOP3B, TOP6BL, TOPBP1, TOPORS, TOR1A, TOR1AIP1, TOR1AIP2, TOR1B, TOR2A, TOR3A, TOR4A, TOX, TOX-DT, TOX2, TOX3, TOX4, TP53, TP53BP1, TP53BP2,
TP53I11, TP53I13, TP53I3, TP53INP1, TP53INP2, TP53RK, TP53TG1, TP53TG5, TP73, TP73-AS2, TPBG, TPCN1, TPCN2, TPD52, TPD52L1, TPD52L2, TPGS1, TPGS2, TPH2, TPI1, TPI1P2, TPK1, TPM1, TPM2, TPM3,
TPM3P9, TPM4, TPMT, TPO, TPP1, TPP2, TPPP, TPPP3, TPR, TPRA1, TPRG1, TPRG1L, TPRKB, TPRN, TPRX1, TPRXL, TPST1, TPST2, TPT1, TPTE2-AS1, TPTEP1, TPX2, TRA2A, TRA2B, TRABD,
TRABD-AS1, TRABD2B, TRAC, TRADD, TRAF1, TRAF2, TRAF3, TRAF3IP2, TRAF3IP2-AS1, TRAF3IP3, TRAF4, TRAF5, TRAF6, TRAF7, TRAFD1, TRAIP, TRAJ23, TRAJ24, TRAJ35, TRAJ48, TRAJ49, TRAJ7, TRAK1, TRAK2, TRAM1,
TRAM2, TRAM2-AS1, TRAP1, TRAPPC1, TRAPPC10, TRAPPC11, TRAPPC12, TRAPPC13, TRAPPC14, TRAPPC2, TRAPPC2B, TRAPPC2L, TRAPPC3, TRAPPC3L, TRAPPC4, TRAPPC5, TRAPPC6A, TRAPPC6B, TRAPPC8, TRAPPC9, TRAV18, TRBV11-3, TRBV12-2, TRBV12-3, TRBV13,
TRBV14, TRBV16, TRBV20-1, TRBV27, TRBV29-1, TRBV4-1, TRBV6-4, TRBV6-8, TRBV7-2, TRBV7-3, TRBV8-1, TRCG1P, TRCR1, TRDMT1, TREM2, TREML2, TRERF1, TREX1, TREX2, TRG-AS1, TRGV1, TRGV2, TRGV3, TRGV4, TRGV5,
TRGV5P, TRGV7, TRGV8, TRGV9, TRHDE, TRIAP1, TRIB1, TRIB2, TRIB3, TRIDDENT, TRIL, TRIM11, TRIM13, TRIM14, TRIM16, TRIM16L, TRIM17, TRIM2, TRIM21, TRIM22, TRIM23, TRIM24, TRIM25, TRIM26, TRIM27,
TRIM28, TRIM29, TRIM3, TRIM32, TRIM33, TRIM34, TRIM35, TRIM36, TRIM37, TRIM38, TRIM39, TRIM4, TRIM40, TRIM41, TRIM44, TRIM45, TRIM46, TRIM47, TRIM5, TRIM52, TRIM54, TRIM55, TRIM56, TRIM58, TRIM59,
TRIM59-IFT80, TRIM6, TRIM6-TRIM34, TRIM62, TRIM63, TRIM65, TRIM67, TRIM68, TRIM69, TRIM7, TRIM72, TRIM75, TRIM8, TRIM9, TRIO, TRIOBP, TRIP10, TRIP11, TRIP12, TRIP13, TRIP4, TRIP6, TRIQK, TRIR, TRIT1,
TRMO, TRMT1, TRMT10A, TRMT10B, TRMT10C, TRMT11, TRMT112, TRMT13, TRMT1L, TRMT2A, TRMT44, TRMT5, TRMT6, TRMT61A, TRMT61B, TRMT9B, TRMU, TRNAU1AP, TRNP1, TRNT1, TRO, TROAP, TRPA1, TRPC1, TRPC3,
TRPC4AP, TRPC6P5, TRPC6P7, TRPC7, TRPM1, TRPM4, TRPM6, TRPM7, TRPM8, TRPS1, TRPT1, TRPV2, TRPV3, TRPV4, TRRAP, TRUB1, TRUB2, TSACC, TSC1, TSC2, TSC22D1, TSC22D1-AS1, TSC22D2, TSC22D3, TSC22D4,
TSEN15, TSEN2, TSEN34, TSEN54, TSFM, TSG101, TSGA10, TSHB, TSHR, TSHZ1, TSHZ2, TSHZ3, TSKU, TSKU-AS1, TSLIG1, TSLIG2, TSLIG3B, TSLIG3C, TSLP, TSN, TSNARE1, TSNAX, TSNAX-DISC1, TSNAX-DT, TSNAXIP1,
TSPAN1, TSPAN10, TSPAN11, TSPAN12, TSPAN13, TSPAN14, TSPAN17, TSPAN18, TSPAN19, TSPAN3, TSPAN31, TSPAN33, TSPAN4, TSPAN5, TSPAN6, TSPAN7, TSPAN9, TSPAN9-IT1, TSPEAR, TSPEAR-AS1, TSPO, TSPOAP1, TSPOAP1-AS1, TSPY26P, TSPYL1,
TSPYL2, TSPYL4, TSPYL5, TSR1, TSR2, TSR3, TSSC2, TSSC4, TSSK1B, TSSK3, TSSK6, TST, TSTD1, TSTD2, TSTD3, TTBK1, TTBK2, TTC1, TTC12, TTC12-DT, TTC13, TTC14, TTC14-DT, TTC16, TTC17,
TTC19, TTC21A, TTC21B, TTC22, TTC23, TTC23L, TTC23L-AS1, TTC27, TTC28, TTC28-AS1, TTC29, TTC3, TTC31, TTC32, TTC33, TTC36-AS1, TTC38, TTC39A, TTC39B, TTC39C, TTC39C-AS1, TTC4, TTC41P, TTC5, TTC6,
TTC7A, TTC7B, TTC7B-AS1, TTC7B-AS2, TTC8, TTC9, TTC9-DT, TTC9B, TTC9C, TTF1, TTF2, TTI1, TTI2, TTK, TTL, TTLL1, TTLL11, TTLL12, TTLL13, TTLL3, TTLL4, TTLL5, TTLL6, TTLL7, TTLL7-IT1,
TTLL8, TTLL9, TTN, TTPA, TTPAL, TTYH1, TTYH2, TTYH3, TUB, TUBA1A, TUBA1B, TUBA1C, TUBA3FP, TUBA4A, TUBA4B, TUBA8, TUBAL3, TUBAP1, TUBAP10, TUBAP11, TUBAP14, TUBB, TUBB2A, TUBB2B, TUBB3,
TUBB4A, TUBB4B, TUBB6, TUBB8, TUBB8P1, TUBD1, TUBE1, TUBG1, TUBG2, TUBGCP2, TUBGCP3, TUBGCP4, TUBGCP5, TUBGCP6, TUFM, TUFT1, TUG1, TULP3, TULP4, TUSC1, TUSC2, TUSC3, TUT1, TUT4, TUT7,
TVP23B, TVP23C, TVP23C-CDRT4, TWF1, TWF2, TWF2-DT, TWIST1, TWNK, TWSG1, TWSG1-DT, TXLNA, TXLNB, TXLNG, TXN, TXN2, TXNDC11, TXNDC12, TXNDC15, TXNDC16, TXNDC17, TXNDC2, TXNDC5, TXNDC9, TXNIP, TXNL1,
TXNL4A, TXNL4B, TXNRD1, TXNRD2, TXNRD3, TYK2, TYMP, TYMS, TYMSP2, TYRO3, TYROBP, TYSND1, TYW1, TYW1B, TYW2, TYW3, TYW5, TZMP1, U2AF1, U2AF1L4, U2AF2, U2SURP, U2SURP-AS1, U47924.2, U62317.1,
U7, U8, UACA, UAP1, UAP1L1, UBA1, UBA2, UBA3, UBA5, UBA52, UBA6, UBA6-DT, UBA7, UBAC1, UBAC2, UBAC2-AS1, UBALD1, UBALD2, UBAP1, UBAP1L, UBAP2, UBAP2L, UBASH3A, UBASH3B, UBB,
UBC, UBE2A, UBE2B, UBE2C, UBE2D2, UBE2D3, UBE2D4, UBE2E1, UBE2E2, UBE2E2-DT, UBE2E3, UBE2F, UBE2F-SCLY, UBE2G1, UBE2G2, UBE2H, UBE2I, UBE2I-AS1, UBE2J1, UBE2J2, UBE2K, UBE2L3, UBE2L5, UBE2L6, UBE2M,
UBE2N, UBE2O, UBE2Q1, UBE2Q2, UBE2Q2P1, UBE2Q2P12, UBE2Q2P13, UBE2Q2P6, UBE2Q2P7, UBE2QL1, UBE2R2, UBE2S, UBE2T, UBE2V1, UBE2V1P4, UBE2V2, UBE2W, UBE2Z, UBE3A, UBE3B, UBE3C, UBE3D, UBE4A, UBE4B, UBFD1,
UBIAD1, UBL4A, UBL5, UBL7, UBL7-DT, UBLCP1, UBN1, UBN2, UBOX5, UBP1, UBQLN1, UBQLN1-AS1, UBQLN2, UBQLN4, UBR1, UBR2, UBR3, UBR4, UBR5, UBR7, UBTD1, UBTD2, UBTF, UBXN1, UBXN10,
UBXN10-AS1, UBXN11, UBXN2A, UBXN2B, UBXN4, UBXN6, UBXN7, UBXN7-AS1, UBXN8, UCA1, UCHL1, UCHL1-DT, UCHL3, UCHL5, UCK1, UCK2, UCKL1, UCN, UCN2, UCP2, UEVLD, UFC1, UFD1, UFD1-AS1, UFL1,
UFM1, UFSP1, UFSP2, UGCG, UGDH, UGDH-AS1, UGGT1, UGGT2, UGP2, UGT2B7, UGT3A1, UGT3A2, UGT8, UHMK1, UHRF1, UHRF2, UICLM, UIMC1, ULBP1, ULBP2, ULBP3, ULK1, ULK2, ULK3, ULK4,
UMAD1, UMODL1, UMPS, UNC119, UNC119B, UNC13A, UNC13B, UNC13D, UNC45A, UNC50, UNC5A, UNC5B, UNC5B-AS1, UNC5C, UNC79, UNC80, UNC93B1, UNG, UNK, UNKL, UNKL-AS1, UPF1, UPF2, UPF3A, UPK2,
UPK3B, UPP1, UPP2, UPRT, UQCC1, UQCC2, UQCC3, UQCC4, UQCC5, UQCC6, UQCR10, UQCR11, UQCRB, UQCRB-AS1, UQCRC1, UQCRC2, UQCRFS1-DT, UQCRH, UQCRHP4, UQCRQ, URAHP, URB1, URB2, URGCP, URGCP-MRPS24,
URI1, URM1, UROD, UROS, USB1, USE1, USF1, USF2, USF3, USH1C, USH1G, USHBP1, USO1, USP1, USP10, USP11, USP12, USP13, USP14, USP15, USP16, USP18, USP19, USP2, USP2-AS1,
USP20, USP21, USP22, USP24, USP25, USP27X, USP27X-DT, USP28, USP3, USP3-AS1, USP30, USP31, USP32, USP32P1, USP33, USP34, USP34-DT, USP35, USP36, USP37, USP38, USP38-DT, USP39, USP4, USP40,
USP41P, USP42, USP43, USP44, USP45, USP46, USP46-DT, USP47, USP48, USP49, USP5, USP51, USP53, USP54, USP6NL, USP6NL-AS1, USP7, USP7-AS1, USP7P1, USP8, USP9X, USPL1, UST, UTP11, UTP14A,
UTP15, UTP18, UTP20, UTP23, UTP25, UTP3, UTP4, UTP6, UTRN, UTS2B, UVRAG, UVSSA, UXS1, UXT, UXT-AS1, VAC14, VAMP1, VAMP2, VAMP3, VAMP4, VAMP5, VAMP7, VAMP8, VANGL1, VANGL2,
VAPA, VAPB, VARS1, VARS2, VASH1, VASH2, VASN, VASP, VAT1, VAT1L, Vault-3, VAV1, VAV2, VAV3, VAV3-AS1, VAX2, VBP1, VCAN, VCF1, VCF2, VCL, VCP, VCPIP1, VCPKMT, VDAC1,
VDAC1P13, VDAC2, VDAC3, VDR, VEGFA, VEGFB, VEGFD, VEPH1, VEZF1, VEZT, VGF, VGLL2, VGLL3, VGLL4, VHL, VIL1, VILL, VIM, VIM-AS1, VIP, VIPAS39, VIPR1, VIPR2, VIRMA, VIRMA-DT,
VKORC1, VKORC1L1, VLDLR, VLDLR-AS1, VMA12, VMA21, VMA22, VMAC, VMO1, VMP1, VOPP1, VPS11, VPS13A, VPS13A-AS1, VPS13B, VPS13B-DT, VPS13C, VPS13D, VPS16, VPS18, VPS25, VPS26A, VPS26B, VPS26C, VPS28,
VPS29, VPS33A, VPS33B, VPS33B-DT, VPS35, VPS35L, VPS36, VPS37A, VPS37B, VPS37C, VPS37D, VPS39, VPS41, VPS45, VPS4A, VPS4B, VPS50, VPS51, VPS51P1, VPS52, VPS53, VPS54, VPS72, VPS8, VPS9D1,
VPS9D1-AS1, VRK1, VRK2, VRK3, VRTN, VSIG10, VSIG10L, VSIR, VSNL1, VSTM2A, VSTM2A-OT1, VSTM2L, VSTM4, VTA1, VTCN1, VTI1A, VTI1B, VTN, VTRNA1-1, VTRNA1-2, VTRNA1-3, VTRNA2-1, VWA1, VWA2, VWA3B,
VWA5A, VWA5B1, VWA5B2, VWA7, VWA8, VWA8-AS1, VWC2L, VWDE, VXN, WAC, WAPL, WAPL-DT, WARS1, WARS2, WARS2-AS1, WAS, WASF1, WASF2, WASF3, WASH3P, WASH5P, WASHC2A, WASHC2C, WASHC2FP, WASHC3,
WASHC4, WASHC5, WASIR2, WASL, WASL-DT, WBP1, WBP11, WBP2, WBP4, WDCP, WDFY1, WDFY2, WDFY3, WDFY3-AS2, WDFY4, WDHD1, WDPCP, WDR1, WDR11, WDR11-DT, WDR12, WDR13, WDR17, WDR18, WDR19,
WDR20, WDR24, WDR25, WDR26, WDR27, WDR3, WDR31, WDR33, WDR35, WDR35-DT, WDR36, WDR37, WDR38, WDR4, WDR41, WDR43, WDR44, WDR45, WDR45B, WDR46, WDR47, WDR48, WDR5, WDR53, WDR54,
WDR55, WDR59, WDR5B, WDR5B-DT, WDR6, WDR62, WDR64, WDR7, WDR70, WDR70P1, WDR73, WDR74, WDR75, WDR76, WDR77, WDR81, WDR82, WDR83, WDR83OS, WDR87, WDR89, WDR90, WDR91, WDR93, WDR97,
WDSUB1, WDTC1, WEE1, WEE2-AS1, WEE2P1, WFDC13, WFDC2, WFDC21P, WFDC3, WFDC6, WFDC8, WFDC9, WFS1, WHAMM, WHR1, WHRN, WHSC1L2P, WIF1, WIPF1, WIPF2, WIPF3, WIPI1, WIPI2, WIZ, WLS,
WNK1, WNK2, WNK3, WNK4, WNT1, WNT10A, WNT10B, WNT11, WNT2B, WNT3, WNT4, WNT5A, WNT5A-AS1, WNT5B, WNT6, WNT7A, WNT7B, WNT9A, WNT9B, WRAP53, WRAP73, WRN, WRNIP1, WSB1, WSB2,
WSCD1, WSCD2, WSPAR, WT1, WT1-AS, WTAP, WTAPP1, WTIP, WWC1, WWC2, WWC2-AS1, WWC2-AS2, WWC3, WWOX, WWP1, WWP1-AS1, WWP2, WWTR1, WWTR1-AS1, XAB2, XAF1, XBP1, XIAP, XIST, XKR4-AS1,
XKR6, XKR7, XKR9, XKRX, XNDC1N, XPA, XPC, XPNPEP1, XPNPEP2, XPNPEP3, XPO1, XPO4, XPO5, XPO6, XPO7, XPOT, XPOTP1, XRCC1, XRCC2, XRCC3, XRCC4, XRCC5, XRCC6, XRN1, XRN2,
XRRA1, XTBD1, XXYLT1, XXYLT1-AS2, XYLB, XYLT1, XYLT2, YAE1, YAE1-DT, YAF2, YAP1, YAP1-DT, YARS1, YARS2, YBEY, YBX1, YBX1P7, YBX2, YBX3, YEATS2, YEATS4, YES1, YIF1A, YIF1B, YIPF1,
YIPF2, YIPF3, YIPF4, YIPF5, YIPF6, YIPF7, YJU2, YJU2B, YKT6, YLPM1, YME1L1, YOD1, YPEL1, YPEL2, YPEL3, YPEL3-DT, YPEL4, YPEL5, YRDC, YTHDC1, YTHDC2, YTHDF1, YTHDF2, YTHDF3, YWHAB,
YWHAE, YWHAEP7, YWHAG, YWHAH, YWHAH-AS1, YWHAQ, YWHAZ, YY1, YY1AP1, Y_RNA, Z82214.1, Z82244.2, Z83839.2, Z83851.2, Z93241.1, Z93930.2, Z93930.3, Z94721.1, Z95114.4, Z97205.1, Z97205.2, Z97353.2, Z97653.1, Z98752.4, Z98884.1,
Z99572.1, Z99758.1, Z99774.1, Z99943.1, ZACN, ZAR1L, ZBBX, ZBED11, ZBED3, ZBED3-AS1, ZBED4, ZBED5, ZBED5-AS1, ZBED6, ZBED8, ZBED8L, ZBP1, ZBTB1, ZBTB10, ZBTB11, ZBTB11-AS1, ZBTB12, ZBTB14, ZBTB17, ZBTB18,
ZBTB2, ZBTB20, ZBTB21, ZBTB22, ZBTB24, ZBTB25, ZBTB26, ZBTB3, ZBTB32, ZBTB33, ZBTB34, ZBTB35, ZBTB37, ZBTB38, ZBTB39, ZBTB4, ZBTB40, ZBTB41, ZBTB42, ZBTB43, ZBTB44, ZBTB44-DT, ZBTB45, ZBTB46, ZBTB47,
ZBTB48, ZBTB49, ZBTB5, ZBTB6, ZBTB7A, ZBTB7B, ZBTB7C, ZBTB8A, ZBTB8B, ZBTB9, ZC2HC1A, ZC2HC1C, ZC3H10, ZC3H11A, ZC3H12A, ZC3H12C, ZC3H12D, ZC3H13, ZC3H14, ZC3H15, ZC3H18, ZC3H3, ZC3H4, ZC3H6, ZC3H7A,
ZC3H7B, ZC3HAV1, ZC3HAV1L, ZC3HC1, ZC4H2, ZCCHC10, ZCCHC12, ZCCHC14, ZCCHC17, ZCCHC18, ZCCHC2, ZCCHC24, ZCCHC4, ZCCHC7, ZCCHC8, ZCCHC9, ZCRB1, ZCWPW1, ZCWPW2, ZDBF2, ZDHHC1, ZDHHC12, ZDHHC13, ZDHHC14, ZDHHC15,
ZDHHC16, ZDHHC17, ZDHHC18, ZDHHC1P1, ZDHHC2, ZDHHC20, ZDHHC21, ZDHHC22, ZDHHC23, ZDHHC24, ZDHHC3, ZDHHC4, ZDHHC5, ZDHHC6, ZDHHC7, ZDHHC8, ZDHHC8BP, ZDHHC9, ZEB1, ZEB1-AS1, ZEB2, ZEB2-AS1, ZER1, ZFAND1, ZFAND2A,
ZFAND2A-DT, ZFAND2B, ZFAND3, ZFAND3-DT, ZFAND4, ZFAND5, ZFAND6, ZFAS1, ZFAT, ZFC3H1, ZFHX2, ZFHX3, ZFHX3-AS1, ZFHX4, ZFHX4-AS1, ZFP1, ZFP14, ZFP28, ZFP28-DT, ZFP30, ZFP36, ZFP36L1, ZFP36L2, ZFP37, ZFP41,
ZFP57, ZFP62, ZFP64, ZFP69, ZFP69B, ZFP82, ZFP90, ZFPL1, ZFPM1, ZFPM1-AS1, ZFPM2, ZFR, ZFTA, ZFTRAF1, ZFX, ZFX-AS1, ZFYVE1, ZFYVE16, ZFYVE19, ZFYVE21, ZFYVE26, ZFYVE27, ZFYVE28, ZFYVE9, ZGPAT,
ZGRF1, ZHX1, ZHX1-C8orf76, ZHX2, ZHX3, ZIC1, ZIC2, ZIC3, ZIC4, ZIK1, ZIM2, ZIM2-AS1, ZKSCAN1, ZKSCAN2, ZKSCAN2-DT, ZKSCAN3, ZKSCAN4, ZKSCAN5, ZKSCAN7, ZKSCAN8, ZMAT1, ZMAT2, ZMAT3, ZMAT4, ZMAT5,
ZMIZ1, ZMIZ1-AS1, ZMIZ2, ZMPSTE24, ZMYM1, ZMYM2, ZMYM3, ZMYM4, ZMYM4-AS1, ZMYM5, ZMYM6, ZMYND10, ZMYND11, ZMYND12, ZMYND15, ZMYND19, ZMYND8, ZNF10, ZNF100, ZNF101, ZNF106, ZNF107, ZNF112, ZNF114, ZNF12,
ZNF121, ZNF124, ZNF133, ZNF134, ZNF135, ZNF136, ZNF138, ZNF14, ZNF140, ZNF141, ZNF142, ZNF143, ZNF143-AS1, ZNF146, ZNF148, ZNF155, ZNF16, ZNF160, ZNF165, ZNF169, ZNF17, ZNF174, ZNF175, ZNF177, ZNF18,
ZNF180, ZNF181, ZNF182, ZNF184, ZNF185, ZNF189, ZNF19, ZNF195, ZNF2, ZNF20, ZNF200, ZNF202, ZNF205, ZNF207, ZNF211, ZNF212, ZNF213, ZNF213-AS1, ZNF214, ZNF217, ZNF219, ZNF22, ZNF22-AS1, ZNF221, ZNF222,
ZNF223, ZNF224, ZNF225, ZNF225-AS1, ZNF226, ZNF227, ZNF229, ZNF23, ZNF230, ZNF230-DT, ZNF232, ZNF232-AS1, ZNF233, ZNF234, ZNF235, ZNF236, ZNF236-DT, ZNF239, ZNF24, ZNF248, ZNF25, ZNF25-DT, ZNF250, ZNF251, ZNF252P,
ZNF252P-AS1, ZNF253, ZNF254, ZNF256, ZNF257, ZNF26, ZNF260, ZNF263, ZNF264, ZNF266, ZNF267, ZNF268, ZNF271P, ZNF273, ZNF274, ZNF276, ZNF277, ZNF28, ZNF280A, ZNF280C, ZNF280D, ZNF281, ZNF282, ZNF283, ZNF284,
ZNF285, ZNF286A, ZNF286B, ZNF287, ZNF292, ZNF295-AS1, ZNF296, ZNF3, ZNF30, ZNF300, ZNF302, ZNF304, ZNF311, ZNF316, ZNF317, ZNF318, ZNF319, ZNF32, ZNF320, ZNF321P, ZNF322, ZNF324, ZNF324B, ZNF326, ZNF329,
ZNF331, ZNF333, ZNF334, ZNF335, ZNF337, ZNF337-AS1, ZNF33A, ZNF33B, ZNF34, ZNF341, ZNF341-AS1, ZNF343, ZNF345, ZNF346, ZNF347, ZNF35, ZNF350, ZNF354A, ZNF354B, ZNF354C, ZNF358, ZNF362, ZNF365, ZNF367, ZNF37A,
ZNF37BP, ZNF382, ZNF383, ZNF384, ZNF385A, ZNF385B, ZNF385C, ZNF385D, ZNF385D-AS1, ZNF385D-AS2, ZNF391, ZNF394, ZNF395, ZNF396, ZNF397, ZNF398, ZNF407, ZNF407-AS1, ZNF408, ZNF41, ZNF410, ZNF414, ZNF415P1, ZNF416, ZNF417,
ZNF418, ZNF419, ZNF420, ZNF423, ZNF425, ZNF426, ZNF426-DT, ZNF428, ZNF429, ZNF43, ZNF430, ZNF431, ZNF432, ZNF433, ZNF433-AS1, ZNF436, ZNF436-AS1, ZNF438, ZNF44, ZNF440, ZNF441, ZNF442, ZNF443, ZNF444, ZNF445,
ZNF446, ZNF449, ZNF45, ZNF451, ZNF460, ZNF460-AS1, ZNF461, ZNF462, ZNF467, ZNF468, ZNF470, ZNF470-DT, ZNF471, ZNF473, ZNF473-AS1, ZNF473CR, ZNF474, ZNF475, ZNF48, ZNF480, ZNF483, ZNF484, ZNF485, ZNF486, ZNF487,
ZNF488, ZNF490, ZNF491, ZNF492, ZNF493, ZNF496, ZNF497, ZNF500, ZNF501, ZNF502, ZNF503, ZNF503-AS1, ZNF503-AS2, ZNF506, ZNF507, ZNF510, ZNF511, ZNF511-PRAP1, ZNF512, ZNF512B, ZNF513, ZNF514, ZNF516-AS1, ZNF516-DT, ZNF517,
ZNF518A, ZNF518B, ZNF519, ZNF521, ZNF524, ZNF525, ZNF526, ZNF527, ZNF528, ZNF528-AS1, ZNF529, ZNF529-AS1, ZNF530, ZNF532, ZNF536, ZNF540, ZNF542P, ZNF543, ZNF544, ZNF546, ZNF547, ZNF548, ZNF549, ZNF550, ZNF551,
ZNF552, ZNF554, ZNF555, ZNF556, ZNF557, ZNF558, ZNF559, ZNF559-ZNF177, ZNF561, ZNF561-AS1, ZNF562, ZNF563, ZNF564, ZNF565, ZNF566, ZNF566-AS1, ZNF567, ZNF568, ZNF569, ZNF56P, ZNF57, ZNF570, ZNF571, ZNF571-AS1, ZNF572,
ZNF573, ZNF574, ZNF575, ZNF576, ZNF577, ZNF578, ZNF579, ZNF580, ZNF581, ZNF582, ZNF582-DT, ZNF583, ZNF584, ZNF585A, ZNF585B, ZNF586, ZNF587, ZNF587B, ZNF589, ZNF592, ZNF593, ZNF593OS, ZNF594, ZNF594-DT, ZNF595,
ZNF596, ZNF597, ZNF598, ZNF600, ZNF605, ZNF606, ZNF606-AS1, ZNF607, ZNF608, ZNF609, ZNF610, ZNF611, ZNF613, ZNF614, ZNF615, ZNF616, ZNF618, ZNF619, ZNF620, ZNF621, ZNF622, ZNF623, ZNF625, ZNF626, ZNF627,
ZNF628, ZNF629, ZNF630, ZNF638, ZNF639, ZNF641, ZNF644, ZNF646, ZNF649, ZNF649-AS1, ZNF652, ZNF652-AS1, ZNF653, ZNF654, ZNF655, ZNF658, ZNF66, ZNF660, ZNF664, ZNF665, ZNF667, ZNF667-AS1, ZNF668, ZNF669, ZNF670,
ZNF670-ZNF695, ZNF671, ZNF672, ZNF674, ZNF674-AS1, ZNF675, ZNF677, ZNF678, ZNF680, ZNF681, ZNF682, ZNF684, ZNF687, ZNF687-AS1, ZNF688, ZNF689, ZNF69, ZNF691, ZNF691-DT, ZNF692, ZNF692-DT, ZNF695, ZNF696, ZNF697, ZNF699,
ZNF7, ZNF70, ZNF700, ZNF701, ZNF702P, ZNF703, ZNF704, ZNF705A, ZNF706, ZNF708, ZNF709, ZNF71, ZNF710, ZNF711, ZNF713, ZNF714, ZNF717, ZNF718, ZNF721, ZNF722, ZNF724, ZNF726, ZNF730, ZNF732, ZNF735,
ZNF736, ZNF737, ZNF738, ZNF74, ZNF740, ZNF746, ZNF747, ZNF747-DT, ZNF749, ZNF750, ZNF75A, ZNF75D, ZNF76, ZNF761, ZNF764, ZNF765, ZNF766, ZNF767P, ZNF768, ZNF77, ZNF770, ZNF771, ZNF772, ZNF773, ZNF774,
ZNF775, ZNF775-AS1, ZNF776, ZNF777, ZNF778, ZNF778-DT, ZNF780A, ZNF780B, ZNF781, ZNF782, ZNF783, ZNF784, ZNF785, ZNF786, ZNF787, ZNF789, ZNF79, ZNF790, ZNF790-AS1, ZNF791, ZNF792, ZNF793, ZNF793-AS1, ZNF799, ZNF8,
ZNF8-DT, ZNF8-ERVK3-1, ZNF800, ZNF804A, ZNF804B, ZNF805, ZNF808, ZNF81, ZNF813, ZNF814, ZNF816, ZNF816-ZNF321P, ZNF818P, ZNF821, ZNF823, ZNF827, ZNF829, ZNF83, ZNF830, ZNF831, ZNF833P, ZNF836, ZNF837, ZNF839, ZNF84,
ZNF84-DT, ZNF841, ZNF843, ZNF844, ZNF845, ZNF85, ZNF850, ZNF850-DT, ZNF852, ZNF860, ZNF862, ZNF865, ZNF875, ZNF878, ZNF879, ZNF880, ZNF888, ZNF891, ZNF892, ZNF91, ZNF92, ZNF93, ZNFX1, ZNG1A, ZNG1B,
ZNG1E, ZNHIT1, ZNHIT2, ZNHIT3, ZNHIT6, ZNRD2, ZNRF1, ZNRF2, ZNRF3, ZNRF3-AS1, ZP1, ZP3, ZPLD2P, ZPR1, ZRANB2, ZRANB2-DT, ZRANB3, ZRSR2, ZSCAN10, ZSCAN12, ZSCAN16, ZSCAN16-AS1, ZSCAN18, ZSCAN2, ZSCAN20,
ZSCAN21, ZSCAN22, ZSCAN23, ZSCAN25, ZSCAN26, ZSCAN29, ZSCAN30, ZSCAN31, ZSCAN32, ZSCAN5A, ZSCAN5A-AS1, ZSCAN9, ZSWIM1, ZSWIM2, ZSWIM3, ZSWIM4, ZSWIM5, ZSWIM6, ZSWIM7, ZSWIM8, ZSWIM9, ZUP1, ZW10, ZWILCH, ZWINT,
ZXDC, ZYG11A, ZYG11B, ZYX, ZZEF1, ZZZ3
